Gene set: NOTCH2 intracellular domain regulates transcription
Species: Homo sapiens
Database: Harmonizome dataset Reactome Pathways
Link: http://www.reactome.org/PathwayBrowser/#/R-HSA-2197563
Set type: pathway
Association: protein-pathway associations from curated pathways
Measurement: association by literature curation

Genes (12):
FCER2, HES5, MAML3, GZMB, CREB1, HES1, MAMLD1, MAML1, RBPJ, NOTCH2, EP300, MAML2
